Organism: Homo sapiens
Source: Enrichr library Jensen COMPARTMENTS
Set type: proteins located in a subcellular compartment
Resource: http://compartments.jensenlab.org/

Genes (41):
ABCA1, ABCB5, ABCG1, ABCG5, ABCG8, APLNR, APOA1, APOA2, APOB, APOC1, APOC3, APOE, APOM, CETP, CSF1R, CYP27A1, GPIHBP1, HDLBP, HDX, HSA-MIR-144-3P, IGBP1, IRF6, LCAT, LDLR, LIPC,
LIPG, LPA, LPL, NR1H3, OSBPL8, PCOLCE2, PLTP, PYCR1, SCARB1, SLC25A19, SMPD1, SNTB1, SPINK5, SPTLC1, SPTLC2, TAOK3

Gene set: Discoidal high-density lipoprotein particle
